Hydra oligactis: curated Gene Ontology annotations
Source: UniProt-GOA
Evidence codes: ISS sequence or structural similarity

extracellular region (cellular component, GO:0005576)
- R9UE59 (Arminin 375): located in, ISS
- R9UCX1 (Arminin 524): located in, ISS
